Organism: Xenopus tropicalis
Source: Alliance of Genome Resources disease annotations
Evidence codes: IEA electronic annotation

Associated genes (1):
- ctps1 (CTP synthase 1): implicated via orthology, IEA based on CTPS1 (Hsa), Ctps1 (Mmu)

Disease: immunodeficiency 24
A severe combined immunodeficiency characterized by impaired proliferation of activated T and B cells in response to antigen receptor-mediated activation that has material basis in homozygous or compound heterozygous mutation in the CTPS1 gene on chromosome 1p34.2.
Identifier: DOID:0111938
Synonyms: COMBINED IMMUNODEFICIENCY DUE TO CTPS1 DEFICIENCY; CTPS1-RELATED CONDITION; IMD24; SCID due to CTPS1 deficiency; severe combined immunodeficiency due to CTPS1 deficiency
Parent terms: is a autosomal recessive disease; is a severe combined immunodeficiency
